Organism: Schizosaccharomyces pombe
Source: PomBase single-locus phenotype annotations

Genes whose perturbation gives this phenotype (2):
- tif211 (translation initiation factor eIF2 subunit alpha): tif211-S52A (amino_acid_mutation, Not assayed or wild type, Other) PMID:26493332
- gcn2 (eIF2 alpha kinase Gcn2): gcn2delta (deletion, Other) PMID:26493332

Phenotype: normal regulation of translation in response to UV
A gene expression phenotype observed in the vegetative growth phase of the life cycle in which regulation of translation in response to ultraviolet light is normal (i.e. indistinguishable from wild type).
Identifier: FYPO:0005230
Synonyms: normal regulation of translation in response to ultraviolet light; normal regulation of translation in response to UV during vegetative growth
Parent terms: is a normal cellular process during vegetative growth; is a translation regulation phenotype during vegetative growth
